GO term: nucleotide-binding oligomerization domain containing 1 signaling pathway
Species: Xenopus tropicalis
Database: Gene Ontology annotations
Description: The series of molecular signals initiated by the binding of a ligand (such as a bacterial peptidoglycan) to a cytoplasmic nucleotide-binding oligomerization domain containing 1 (NOD1) protein receptor, and ending with regulation of a downstream cellular process.
Identifier: GO:0070427
Synonyms: NOD1 signaling pathway; nucleotide-binding oligomerization domain containing 1 signalling pathway
Parent terms: is a nucleotide-binding domain, leucine rich repeat containing receptor signaling pathway
Aspect: biological process
Evidence codes: IEA electronic annotation

Genes annotated directly (1):
- ripk2 (receptor interacting serine/threonine kinase 2): acts upstream of or within, IEA
